PMC3026990__F5
Homo sapiens, Harmonizome dataset PFOCR Pathway Figure Associations 2024

Signaling networks associated with PPARD and inflammatory and invasive gene expression (Pathway Figure Optical Character Recognition, )

Study: PMC3026990
Link: https://pfocr.wikipathways.org/figures/PMC3026990__F5.html
Set type: pathway
Association: protein-pathway associations extracted from figures in published literature
Measurement: association by literature curation

Genes (19):
- AGER (advanced glycosylation end-product specific receptor)
- CASP3 (caspase 3)
- CASP9 (caspase 9)
- CDC42 (cell division cycle 42)
- CXCL2 (C-X-C motif chemokine ligand 2)
- CXCL6 (C-X-C motif chemokine ligand 6)
- EGFR (epidermal growth factor receptor)
- ELN (elastin)
- FGF2 (fibroblast growth factor 2)
- HCK (HCK proto-oncogene, Src family tyrosine kinase)
- IKBKB (inhibitor of nuclear factor kappa B kinase subunit beta)
- MAPT (microtubule associated protein tau)
- MMP12 (matrix metallopeptidase 12)
- MMP13 (matrix metallopeptidase 13)
- MMP2 (matrix metallopeptidase 2)
- MMP9 (matrix metallopeptidase 9)
- MPO (myeloperoxidase)
- PPARD (peroxisome proliferator activated receptor delta)
- SELL (selectin L)
